Relations of Homo sapiens CD99L2 in MSigDB transcription factor motif sets, through Pathway Commons

CD99L2 has its expression controlled by LEF1; NHLH1; REPIN1.